Compounds and their targets, Probes & Drugs
Organism: Homo sapiens
Each line gives the genes, then the name.

HTR1A (biochemical pActivity 6.11) -> PD091333
HTR1A (biochemical pActivity 6.16); HTR7 (agonist; biochemical pActivity 8.6; cellular pActivity 8.14) -> E55888
HTR1A (biochemical pActivity 6.17) -> PD179559
HTR1A (biochemical pActivity 6.21) -> PD089323
HTR1A (biochemical pActivity 6.21); HTR2A (biochemical pActivity 6.52) -> PD090531
HTR1A (biochemical pActivity 6.26) -> PD092806
HTR1A (biochemical pActivity 6.28); HTR2A (biochemical pActivity 6.99) -> PD090555
HTR1A (biochemical pActivity 6.29) -> PD180035
HTR1A (biochemical pActivity 6.35); HTR7 (cellular pActivity 8.12) -> PD187087
HTR1A (biochemical pActivity 6.46); HTR2A (biochemical pActivity 6.54) -> PD090545
HTR1A (biochemical pActivity 6.48) -> PD217498
HTR1A (biochemical pActivity 6.49) -> PD091575
HTR1A (biochemical pActivity 6.5) -> PD091020
HTR1A (biochemical pActivity 6.5); HTR7 (biochemical pActivity 8.14; cellular pActivity 8.14) -> DR 4485 hydrochloride
HTR1A (biochemical pActivity 6.58); SIGMAR1 (biochemical pActivity 8.04); DRD2 (biochemical pActivity 5.96) -> PD180906
HTR1A (biochemical pActivity 6.6) -> FLUMEXADOL
HTR1A (biochemical pActivity 6.62); HTR2A (biochemical pActivity 6.28) -> PD089325
HTR1A (biochemical pActivity 6.64); HTR2A (biochemical pActivity 6.86) -> PD090015
HTR1A (biochemical pActivity 6.68) -> PD091026
HTR1A (biochemical pActivity 6.7) -> PD217905
HTR1A (biochemical pActivity 6.75; cellular pActivity 6.75); HTR2A (biochemical pActivity 6.3; cellular pActivity 6.82); DRD4 (antagonist; biochemical pActivity 8.47; cellular pActivity 8.47) -> CP-293019
HTR1A (biochemical pActivity 6.76; cellular pActivity 7.29) -> PD091329
HTR1A (biochemical pActivity 6.86); HTR2A (biochemical pActivity 8.03) -> PD241615
HTR1A (biochemical pActivity 6.91) -> PD216899
HTR1A (biochemical pActivity 6.92); SIGMAR1 (biochemical pActivity 6.3) -> PD180907
HTR1A (biochemical pActivity 6.9; cellular pActivity 6.41) -> PD092808
HTR1A (biochemical pActivity 7.01); HTR2A (biochemical pActivity 6.02) -> PD090571
HTR1A (biochemical pActivity 7.02) -> PD091571
HTR1A (biochemical pActivity 7.03; cellular pActivity 6.63) -> PD092832
HTR1A (biochemical pActivity 7.04); HTR1B (biochemical pActivity 6.04) -> PD033604
HTR1A (biochemical pActivity 7.07) -> PD129509
HTR1A (biochemical pActivity 7.11) -> PD092830
HTR1A (biochemical pActivity 7.11; cellular pActivity 7.19) -> PD091327
HTR1A (biochemical pActivity 7.12; cellular pActivity 6.07) -> PD092800
HTR1A (biochemical pActivity 7.12; cellular pActivity 6.86) -> PD090645
HTR1A (biochemical pActivity 7.17) -> PD091569
HTR1A (biochemical pActivity 7.18; cellular pActivity 7.39) -> PD091325
HTR1A (biochemical pActivity 7.19) -> PD091345
HTR1A (biochemical pActivity 7.19) -> PD217615
HTR1A (biochemical pActivity 7.21); HTR2A (biochemical pActivity 7.08); SLC6A4 (biochemical pActivity 6.96) -> PD091030
